abnormal susceptibility to viral infection
Mus musculus, Mouse Genome Informatics, Mammalian Phenotype annotations of single-gene genotypes

a change in the likelihood that an organism will develop ill effects from a viral infection or from components of or toxins produced by a virus

Identifier: MP:0020185
Synonyms: altered susceptibility to viral infection
Parent terms: is a abnormal susceptibility to infection
Child terms with annotated genes: decreased susceptibility to viral infection (99); increased susceptibility to viral infection (169); abnormal susceptibility to Riboviria infection (164); abnormal susceptibility to Herpesvirales infection (80); abnormal susceptibility to Ortervirales infection (20); abnormal susceptibility to Parvoviridae infection (1); abnormal susceptibility to Poxviridae infection (17); abnormal susceptibility to Adenoviridae infection (5)

Genes whose perturbation gives this phenotype (1):
- Muc4 (mucin 4): Muc4<PWK/PhJ>/Muc4<PWK/PhJ>

Further genes annotated to more specific terms (251):
1700016L21Rik, Ace2, Adar, Agbl4, Agbl5, Aim2, Akip1, Alox8, Ap3b1, Apobec3, Arhgef2, Atf2, AU040320, Bpifa1, Bst2, C3, C4b, Ccdc50, Ccl3, Ccr1, Ccr2, Ccr5, Ccr6, Cd14, Cd200r1,
Cd207, Cd274, Cd4, Cd59a, Cd70, Cd8a, Ceacam1, Cfb, Cgas, Cimap2, Clec4g, Cpsf6, Cxcl10, Cxcr2, Cxcr3, Cxcr4, Ddit3, Ddx46, Ddx60, Dgkz, Dhx58, Diaph1, Dicer1, Dmd, Dpp4,
Dtnbp1, Ebi3, Egfr, Eif2ak2, Eif2ak4, Elf4, Fas, Fasl, Fgl2, Flt3, Foxn1, Fv4, Gab2, Grb2, Gsdmd, Gt(ROSA)26Sor, Gzmm, H2-Ob, H2-T23, Havcr2, Hcfc2, Hps5, hvlk, Ifi207, Ifi44,
Ifih1, Ifit1, Ifit2, Ifitm3, Ifnar1, Ifnar2, Ifnb1, Ifne, Ifng, Ifngr1, Ifnl3, Ifnlr1, Igdcc4, Igha, Ighm, Ikbkb, Ikbke, Il12a, Il15, Il1b, Il2, Il34, Il36g, Il6, Irf1,
Irf3, Irf4, Irf7, Irf8, Irf9, Jak3, Jchain, Kcnj8, Kctd9, Kdelr1, Khsrp, Klra17, Klra8, Klrc1, Klrk1, Kpna4, Ldlrad3, Lgals8, Lrrc55os, Lrrc8e, Lsm3, Lst1, Lta, Lyset, Lyst,
Marchf2, Marchf5, Mavs, Mbp, Mbtps1, Mmp9, Msr1, Mst1r, Mxra8, Myd88, mypy, Ncf1, Ncr1, Nedd9, Neurl3, Nfe2, Nfkb1, Nlrp6, Nlrp9b, Nlrx1, Oasl1, Olah, Otud1, Otud3, Otud6a,
Padi4, Peli3, Pias1, Pik3cd, Pik3cg, Pla2g2d, Plat, Plcb2, Plcg2, Plp1, Ppm1d, Ppp1r14c, Prf1, Psmb9, Ptgdr, Ptprc, Ptx3, Pycard, Rab27a, Rdur, Reg3g, Relb, Rigi, Rinl, Rmcf,
Rnaseh2a, Rnasel, Rnf115, Rnf122, Rnf144a, Rnf144b, Rtp4, Samd9l, Samhd1, Sarm1, Selenok, Serpinb9, Serpine1, Sertad3, Setd3, Sfn, Sftpa1, Sftpd, Sh2d1a, Slamf1, Slc38a8, Slfn2, Snrnp40, Socs1, Socs4,
Spp1, Stat1, Stat2, Stat6, Sting1, Stx11, Tap1, Ticam1, Ticam2, Tlr2, Tlr3, Tlr4, Tlr9, Tmem41b, Tmprss2, Tnf, Tnfrsf10b, Tnfrsf14, Trafd1, Trim13, Trim14, Trim29, Trim35, Trim40, Trim41,
Trim55, Trim65, Trim7, Tyk2, Tyrobp, Ube2s, Ubl7, Uggt1, Unc13d, Unc93b1, Usp18, Usp20, Usp21, Usp49, Wfdc1, Xaf1, Xpr1, Ythdf3, Zbp1, Zc3h7ait, Zcchc3, Zdhhc1, Zdhhc11, Zfp639, Zfyve1,
Zup1
